Organism: Schizosaccharomyces pombe
Source: Gene Ontology annotations
Aspect: cellular component
Evidence codes: IEA electronic annotation

Genes annotated directly (2):
- usp102 (U1 snRNP-associated protein Usp102): part of, IEA
- smd2 (Sm snRNP core protein Smd2): part of, IEA

Further genes annotated to more specific terms (59):
aar2 brr2 cwf10 cwf29 cxr1 dim1 ini1 lea1 lin1 lsm2 lsm3 lsm4 lsm5 lsm6 lsm7 lsm8 luc7 msl1 prp1 prp10 prp12 prp18 prp2 prp24 prp28
prp3 prp31 prp38 prp39 prp40 rna4 sap10 sap114 sap14 sap145 sap49 sap61 sap62 smb1 smd1 smd3 sme1 smf1 smg1 snp27 snu13 snu23 snu66 spf38 SPOM_SPAC22E12.02
SPOM_SPBC11C11.01 spp42 uap2 ubp10 usp101 usp103 usp107 usp108 usp109

GO term: small nuclear ribonucleoprotein complex
A ribonucleoprotein complex that contains at least one RNA of the small nuclear RNA (snRNA) class and as well as its associated proteins. These are typically named after the snRNA(s) they contain, e.g. U1 snRNP, U4/U6 snRNP, or 7SK snRNP. Many, of these complexes become part of the spliceosome involved in splicing of nuclear mRNAs. Others are involved in regulation of transcription elongation or 3'-end processing of replication-dependent histone pre-mRNAs.
Identifier: GO:0030532
Synonyms: small nuclear ribonucleoprotein; snRNP
Parent terms: is a Sm-like protein family complex; is a nuclear protein-containing complex; is a ribonucleoprotein complex
Child terms with annotated genes: spliceosomal snRNP complex (61)
